Organism: Homo sapiens
Source: Enrichr library ENCODE Histone Modifications 2015
Set type: genes marked by a histone modification in a cell type, from ChIP-seq
Resource: http://genome.ucsc.edu/ENCODE/downloads.html

Genes (1999):
A1BG-AS1, A2ML1, AADACL4, ABCB4, ABCC13, ABCG2, ABCG4, ABHD12B, ABO, ACADL, ACAN, ACE, ACHE, ACP5, ACP7, ACSBG1, ACSM4, ACTA1, ACTN2, ACTN3, ACVR1C, ACVRL1, ADAM11, ADAM23, ADAM33,
ADAM5, ADAM7, ADAM8, ADAMTS14, ADAMTS17, ADAMTS18, ADAMTS19, ADAMTS2, ADAMTS9-AS2, ADAMTSL3, ADAP2, ADARB2, ADCY2, ADGRA1, ADGRB1, ADGRD1, ADGRG2, ADGRG7, ADGRL1, ADIPOQ, ADM2, ADORA2A, ADRA1A, ADRA1B, ADRA1D,
ADRA2C, AFAP1L1, AFF3, AFP, AGO1, AHSG, AHSP, AIF1L, AIFM3, AIM2, AJAP1, AJM1, AK4, AKAIN1, AKR1B15, ALDH3A1, ALDH5A1, ALK, ALKAL1, ALKAL2, ALOX12, ALOX15, ALOX15P1, ALOX5, AMDHD1,
AMER2, AMER3, AMPH, AMZ1, ANGPT4, ANKDD1A, ANKRD18A, ANKRD18B, ANKRD18DP, ANKRD19P, ANKRD33B, ANKRD34B, ANKRD55, ANKS1B, ANO1, ANO3, ANO5, ANO9, AOC4P, AP1M2, AP1S1, AP2B1, APC2, APCDD1L, APOBEC3A,
APOC1P1, APOE, AQP10, AQP4, AQP4-AS1, AQP8, AR, ARB2BP, ARGFX, ARHGAP20, ARHGAP24, ARHGAP26, ARHGAP44, ARHGAP8, ARHGAP9, ARHGDIG, ARMC7, ARRDC1, ARVCF, AS3MT, ASCL1, ASCL4, ASGR2, ASIC1, ASIC4,
ASNSD1, ASPG, ASTN2, ASXL3, ATAD3C, ATCAY, ATOH7, ATP11A, ATP12A, ATP13A4, ATP1A3, ATP2A3, ATP6V0A4, ATP6V1C2, ATP7B, ATP8A2, ATXN8OS, AVPR1B, B3GAT1, B3GNT3, B3GNT5, B3GNT7, B4GALNT2, BAIAP2L1, BAIAP3,
BCL2L10, BCL2L14, BCL6B, BEND5, BEST2, BET1, BEX5, BHLHE22, BHLHE41, BICDL1, BICDL2, BID, BIK, BLVRB, BMP8A, BMP8B, BMPER, BMPR1B, BOLL, BPI, BRINP1, BRINP3, BSN, BSN-DT, BSX,
BTF3P11, BTK, C10orf88, C11orf87, C12orf42, C15orf32, C16orf82, C16orf96, C17orf107, C1orf87, C1QL1, C1QTNF2, C1QTNF4, C1QTNF5, C1R, C20orf202, C20orf203, C2CD4A, C2CD4B, C2CD4C, C2orf80, C5AR1, C6orf141, C8orf34, C9orf152,
C9orf72, CA14, CA2, CA7, CA8, CA9, CABIN1, CACNA1B, CACNA1H, CACNG3, CACNG4, CADM1, CADM4, CALB2, CALHM6, CAMSAP3, CAPSL, CARD14, CARNS1, CASC15, CASKIN1, CASR, CBLN4, CBX6, CCBE1,
CCDC102A, CCDC122, CCDC140, CCDC149, CCDC158, CCDC172, CCDC178, CCDC180, CCDC183, CCDC38, CCDC39, CCDC70, CCDC73, CCK, CCKAR, CCM2L, CCNA1, CCND3, CCNP, CCSER1, CD177, CD24, CD300A, CD302, CD38,
CD70, CD72, CD79A, CD9, CDC27, CDC42EP5, CDCA7, CDCP1, CDH1, CDH12, CDH16, CDH18, CDH6, CDH7, CDHR1, CDS1, CEACAM1, CECR7, CELF5, CELSR2, CEP170B, CERCAM, CERS4, CFAP100, CFAP276,
CFAP58, CFAP69, CFAP70, CFAP74, CFAP91, CFAP97D1, CGN, CGNL1, CHAD, CHAT, CHDH, CHGB, CHN1, CHN2, CHP2, CHRDL2, CHRM2, CHRNA4, CHRNA6, CHRNB1, CHRNB2, CHST1, CHST2, CHST6, CHST8,
CHST9, CIDEA, CILP2, CIMAP1B, CIMAP3, CIROZ, CKB, CKM, CLCA2, CLCNKA, CLDN1, CLDN25, CLDN3, CLDN5, CLDN7, CLEC12B, CLEC14A, CLEC2L, CLEC4GP1, CLK3, CLTRN, CLUHP3, CLVS2, CLXN, CMKLR2,
CMTM2, CMTM4, CMTM8, CNBD2, CNGA2, CNGA3, CNKSR2, CNNM1, CNNM2, CNR1, CNTN1, CNTN4, CNTN5, CNTNAP2, CNTNAP4, CNTNAP5, COBL, COCH, COL12A1, COL19A1, COL22A1, COL23A1, COL26A1, COL4A3, COL4A4,
COL6A5, COL9A2, COL9A3, COLEC12, COLGALT2, COX4I2, COX6A2, COX6B2, COXFA4L2, CPAMD8, CPD, CPE, CPLX3, CPNE9, CPT1A, CR1, CRACDL, CRB2, CRB3, CRCT1, CREB3L3, CRHBP, CRIP1, CRLF1, CRNDE,
CRTAC1, CRTAM, CRX, CRYAA, CRYGD, CSHL1, CSMD1, CSPG5, CST11, CST6, CST9, CSTL1, CTNNA3, CTSH, CTSV, CTTNBP2, CWH43, CXADR, CXCL1, CXCL12, CXCL16, CXCL3, CXCL5, CXCL9, CYGB,
CYP17A1, CYP1A1, CYP26A1, CYP2A6, CYP2S1, CYP2U1, CYP3A43, CYP46A1, CYP4F22, CYYR1, DAB1, DACH1, DACH2, DACT2, DACT3, DAPK1, DAPL1, DBNDD2, DBX1, DBX2, DDIT4L, DEFB132, DEGS2, DEUP1, DGAT2,
DGCR5, DHDH, DIO1, DIRAS1, DIRAS2, DISP2, DKFZP434J0226, DKK2, DKK4, DLEU7, DLG3, DLG5, DLGAP3, DLK2, DLL3, DMRT3, DNAAF1, DNAH11, DNAH3, DNAH6, DNAI2, DNAJC5G, DNASE1L2, DNASE1L3, DNER,
DNMT3L, DOC2A, DOCK8, DOCK8-AS1, DOK7, DPEP2, DPP4, DPP6, DPY19L2P4, DPYSL2, DPYSL3, DRAXIN, DRC11, DRC12, DRD2, DRD4, DRGX, DSC3, DSP, DTNA, DTNBP1, DTX4, DUOX1, DUOX2, DUOXA1,
DUOXA2, DUSP15, DUSP26, DUSP9, DYDC1, DYDC2, DYNLRB2, DYRK4, DYSF, DYTN, EAF2, EBF2, EBF3, EBI3, EBLN1, ECHDC2, EEF1DP3, EFCAB12, EFNA2, ELANE, ELAPOR1, ELAPOR2, ELAVL3, ELAVL4, ELMO1,
EMBP1, EMID1, EMILIN2, EMILIN3, ENDOV, ENPP6, ENTPD2, ENTPD3, ENTPD8, EPB41, EPB41L1, EPHA3, EPHA4, EPHA6, EPHA7, EPHX3, EPN3, EPOR, EPPIN, EPPIN-WFDC6, EPS8L1, EPYC, ERC1, EREG, ERG,
ERICH5, ERMN, ERO1B, ERVMER34-1, ESR1, ESRP2, ESYT3, ETNPPL, ETV4, EVI5, EXOC3L2, EXPH5, F11, F11R, F13A1, F8, FA2H, FAM117A, FAM120A2P, FAM135B, FAM162B, FAM170B, FAM184B, FAM201A, FAM20A,
FAM234B, FAM241B, FAM78A, FAM81A, FANK1, FBLL1, FBLN7, FBXO16, FCGR1CP, FCMR, FCN1, FER1L6-AS1, FERD3L, FFAR2, FGB, FGF10, FGF11, FGF12, FGF20, FGF3, FGFR2, FGFR3, FGFR4, FGL1, FGL2,
FHAD1, FHIP1A, FHL1, FIBIN, FLJ22184, FLJ35024, FLJ43879, FLT1, FLT3, FMNL1, FNTB, FOLR2, FOSB, FOXB2, FOXD4, FOXI2, FOXI3, FOXQ1, FOXR1, FREM1, FREM3, FRMD3, FRMPD4, FSCN2, FSIP2,
FSTL4, FUCA1, FUT2, FUT3, FUT9, FXYD1, FXYD3, FXYD5, FXYD7, GAB3, GABRA1, GABRA2, GABRA4, GABRA5, GABRB2, GABRB3, GABRE, GABRG1, GABRG3, GAD2, GADL1, GAL3ST3, GAL3ST4, GALC, GALNT13,
GALNT17, GALNTL6, GALP, GALR1, GALR3, GAPDHS, GAREM2, GARIN2, GARNL3, GAS7, GBA3, GCH1, GCM2, GDAP1L1, GDF15, GFI1B, GFRA3, GFRA4, GGA2, GH1, GIMAP8, GIPC2, GIPC3, GIPR, GLB1L2,
GLB1L3, GLDC, GLIPR2, GLRA3, GLS2, GLT1D1, GML, GMNC, GMPR, GNAL, GNG4, GNG7, GNG8, GNMT, GOLGA7B, GP5, GPAT3, GPC3, GPC5, GPHB5, GPR119, GPR139, GPR149, GPR15, GPR158,
GPR160, GPR179, GPR37L1, GPR50, GPR62, GPR63, GPR68, GPR88, GPRC5C, GPRIN3, GPT2, GRB10, GREB1L, GREM1, GREM2, GREP1, GRHL1, GRIA1, GRIA2, GRIA4, GRID2, GRIK2, GRIK3, GRIK5, GRIN1,
GRIN2B, GRIN2D, GRIN3A, GRM2, GRM3, GRM4, GRM6, GRM7, GRM8, GRTP1, GSAP, GSC, GSC2, GSDMD, GSTA1, GSTA5, GSTM3, GSTP1, GVINP1, GYG2, GYG2P1, GZMK, H19, HAAO, HAO2,
HAP1, HAR1A, HAR1B, HAS3, HBA2, HBM, HBQ1, HCK, HCN1, HCN2, HCRTR1, HCRTR2, HECW1, HELB, HEPACAM, HES3, HES5, HES6, HES7, HEY2, HGF, HHATL, HID1, HIF3A, HLA-DRB6,
HMGCLL1, HMX3, HNF4A, HOOK1, HOXC11, HOXD8, HPSE, HRC, HRH2, HRK, HS3ST2, HS3ST4, HS3ST6, HS6ST3, HSDL1, HSF4, HSPA4L, HTR1A, HTR1B, HTR1E, HTR2C, HTR3C, HTR3D, HTRA3, HTRA4,
ICA1, ICAM1, IFI27, IFI30, IFITM5, IFNA13, IFNA16, IFNA2, IFNA5, IFNA6, IFNL1, IGFBP2, IGFBP3, IGFL2, IGFL3, IGFL4, IGLON5, IGSF10, IL10, IL10RA, IL12B, IL12RB2, IL17B, IL17C, IL17RB,
IL17RD, IL1B, IL1R2, IL1RAPL1, IL1RAPL2, IL20RA, IL27, IL27RA, IL2RG, IL31, IL3RA, IL7, INPP4B, INPP5J, IQCJ, IQCJ-SCHIP1, IRF5, IRF8, IRX1, ISM2, ITGA6, ITGA8, ITIH2, ITIH5, ITK,
ITPRIPL1, JAG2, JAM3, JCAD, KANK1, KANK3, KAZN, KBTBD12, KCNA4, KCNA6, KCNA7, KCNB2, KCNC2, KCNC3, KCND3, KCNE3, KCNG4, KCNH1, KCNH3, KCNH4, KCNH7, KCNH8, KCNIP2, KCNIP3, KCNJ3,
KCNJ6, KCNK1, KCNK16, KCNK6, KCNMB2, KCNN1, KCNQ2, KCNQ5, KCNS3, KCNV1, KCTD19, KCTD8, KDF1, KDR, KHDRBS2, KHK, KIAA0087, KIAA1217, KIF17, KIF19, KIF25, KIF26A, KIF5A, KIT, KLC3,
KLF8, KLHDC7B, KLHL1, KLHL23, KLHL31, KLHL32, KLHL35, KLK4, KLRD1, KNDC1, KNG1, KREMEN2, KRT1, KRT18P55, KRT19P2, KRT222, KRT32, KRT33A, KRT38, KRT74, KRT77, KRTAP10-2, KRTAP10-5, KRTAP9-4, KSR2,
L3MBTL1, L3MBTL4, LACC1, LAMA5, LAMC3, LBP, LDAF1, LGALS12, LGI4, LGMN, LGR6, LHCGR, LHFPL3, LILRB5, LIMS2, LINC00028, LINC00092, LINC00159, LINC00254, LINC00305, LINC00311, LINC00323, LINC00511, LINC00523, LINC00574,
LINC00954, LINC01549, LINC01550, LINC01559, LINC02716, LIPC, LIPE, LIPG, LITAF, LKAAEAR1, LLGL2, LMOD1, LMTK1, LNX1, LOC100127888, LOC100128264, LOC100128292, LOC100128811, LOC100129620, LOC100129662, LOC100130015, LOC100130155, LOC100130231, LOC100130581, LOC100131366,
LOC100132891, LOC100134229, LOC100190938, LOC100192426, LOC100271832, LOC100287010, LOC100287814, LOC100288346, LOC100294362, LOC100499227, LOC100505633, LOC100506068, LOC100506085, LOC100506229, LOC100506388, LOC100506599, LOC100507424, LOC100507588, LOC100507629, LOC143666, LOC149086, LOC149773, LOC149950, LOC150185, LOC151658,
LOC157381, LOC157627, LOC253962, LOC254099, LOC255167, LOC283070, LOC283688, LOC283761, LOC284551, LOC284648, LOC284798, LOC284801, LOC285547, LOC285626, LOC286002, LOC286186, LOC286189, LOC338963, LOC339166, LOC339593, LOC375295, LOC388630, LOC389023, LOC389493, LOC392232,
LOC400950, LOC407835, LOC440925, LOC442421, LOC494141, LOC641515, LOC643669, LOC643988, LOC645206, LOC646498, LOC648809, LOC653486, LOC728739, LOC729966, LOC730441, LONRF2, LORICRIN, LPL, LRAT, LRATD1, LRFN2, LRG1, LRIG1, LRP2, LRRC10B,
LRRC14B, LRRC25, LRRC36, LRRC37A5P, LRRC38, LRRC3B, LRRC43, LRRC55, LRRC74A, LRRC8D, LRRK1, LRRN3, LRRN4, LUZP2, LVRN, LY75, LY75-CD302, LYN, LYNX1, LYPD3, LYPD6B, LYSMD2, LYVE1, LZTS3, M1AP,
MAB21L2, MACF1, MACROD2, MAD2L2, MAG, MAK, MAL2, MANEAL, MANSC1, MAP2K4, MAP3K15, MAP3K19, MAP3K9, MAP7, MAPK4, MAPK8IP2, MAPRE2, MARCHF1, MARCHF9, MATK, MATN2, MATN3, MBNL3, MC5R, MCEMP1,
MCHR1, MDGA2, MECOM, MEF2B, MEGF8, MEIOC, MEOX2, MERTK, MEST, METAP1D, METRNL, MFRP, MFSD2B, MFSD6, MGAT3, MGAT4A, MIAT, MINAR1, MIP, MIR106A, MIR124-1, MIR1243, MIR1253, MIR1257, MIR1471,
MIR147B, MIR148A, MIR149, MIR17HG, MIR18B, MIR190B, MIR2054, MIR205HG, MIR20B, MIR219A2, MIR219B, MIR29B2, MIR29C, MIR3150A, MIR3150B, MIR3189, MIR3665, MIR3687, MIR4281, MIR429, MIR4456, MIR4483, MIR4488, MIR4518, MIR4526,
MIR4532, MIR4734, MIR4764, MIR4783, MIR4792, MIR492, MIR504, MIR548X, MIR551A, MIR577, MIR596, MIR600HG, MIR618, MIR663A, MIR675, MIXL1, MKX, MLLT10P1, MLLT6, MLXIPL, MMD2, MME, MMP23B, MMP24, MMP25,
MMP28, MOCOS, MOGAT1, MOGAT2, MOGAT3, MORC2-AS1, MOS, MOV10L1, MOXD1, MPEG1, MPPED1, MPPED2, MPZ, MRAP2, MRGPRD, MRGPRX2, MROH6, MROH7, MROH7-TTC4, MSC, MST1L, MT4, MTARC1, MTIF3, MTLN,
MUC17, MUCL1, MXRA5, MYBL2, MYBPC2, MYCL, MYCN, MYCNOS, MYH14, MYLK4, MYO10, MYO15B, MYO16, MYO1D, MYO3A, MYO5C, MYOC, MYOCD, MYOM1, MYOM2, MYOZ1, MYOZ3, MYRIP, N4BP3, NACA2,
NALF1, NALF2, NANOG, NAP1L2, NBL1, NBPF1, NBPF10, NCAM1, NCAN, NCCRP1, NDST3, NECAB1, NEFH, NEIL1, NELL1, NETO1, NEURL1B, NEUROD1, NEUROD4, NEUROD6, NEXMIF, NFAM1, NFASC, NFE2, NGB,
NHERF4, NHSL2, NIBAN1, NID1, NIM1K, NIN, NINJ2, NIPAL4, NKAIN1, NKAIN2, NKAPL, NKX1-2, NKX2-3, NKX2-4, NKX2-5, NLGN1, NLGN4X, NLGN4Y, NLRP6, NMBR, NME5, NMRK2, NMU, NODAL, NOG,
NOL3, NOL4, NOS1, NOS1AP, NOS2, NOTO, NOVA2, NOX1, NOXO1, NPAS1, NPBWR1, NPBWR2, NPFFR1, NPFFR2, NPHS2, NPL, NPPB, NPTX2, NPW, NPY, NPY1R, NPY2R, NPY5R, NR0B1, NR1D2,
NR1H4, NR3C2, NRG1, NRG3, NRGN, NRIP2, NRK, NRROS, NRSN1, NRXN1, NSUN7, NTN3, NTN4, NTSR1, NTSR2, NUDT10, NUDT14, NUP210, NWD2, NXPH2, OCLN, OLFM2, OLFM3, ONECUT2, OPCML,
OPRK1, OPRM1, OR10V2P, OR1I1, OR2A5, OR2AT4, OR2K2, OR2S2, OR2W5, OR5AU1, OSBP2, OTC, OTOP1, OVOL2, OXT, P2RX5, P2RX5-TAX1BP3, P2RY1, P2RY2, PACSIN1, PADI4, PAGE4, PAIP2B, PAK1, PAK5,
PAK6-AS1, PALM3, PAPLN, PARD3B, PARD6B, PATE4, PAX3, PAX8, PBOV1, PBX4, PCDH17, PCDH19, PCDH20, PCDH8, PCDHAC1, PCDHAC2, PCDHB1, PCDHGB1, PCDHGB2, PCDHGC4, PCSK1N, PCSK2, PCYT1B, PDE2A, PDE4B,
PDGFRL, PDK4, PDPN, PDZD2, PDZRN3, PDZRN4, PECAM1, PECR, PENK, PERM1, PERP, PEX5L, PF4, PFKFB1, PFN3, PGA3, PGBP, PGGHG, PGLYRP1, PGLYRP2, PGLYRP4, PGM5, PHACTR3, PHF21B, PHOX2B,
PHRF1, PHYHIP, PHYHIPL, PI3, PIANP, PID1, PIEZO2, PIK3AP1, PIK3CD, PIK3CD-AS1, PIP5K1B, PITX3, PKD1L2, PKDCC, PKHD1L1, PKIA, PKP2, PLA2G1B, PLA2G3, PLAAT1, PLAAT2, PLAAT5, PLAGL1, PLCG2, PLCL1,
PLCXD2, PLCXD3, PLD5, PLEC, PLEKHB1, PLEKHD1, PLEKHG1, PLEKHG6, PLIN1, PLIN5, PLK5, PLLP, PLPP4, PLPPR1, PLPPR3, PLPPR4, PLPPR5, PLXDC1, PM20D1, PNCK, PNMA2, PNMA3, PNMT, PNOC, PODN,
PODXL, PODXL2, POLG, PON1, PON3, POU3F2, POU3F3, POU4F3, PP12613, PPFIA2, PPFIBP2, PPM1H, PPM1L, PPM1N, PPP1R36, PPP1R3B, PPY2P, PRDM14, PREX2, PRG2, PRIMA1, PRKAA2, PRKCB, PRKCG, PRKCH,
PRKCQ, PRKCZ, PRLHR, PRMT2IP, PRND, PRNT, PROB1, PRODH, PROX2, PRPH, PRR29, PRR35, PRRT4, PRRX1, PRSS12, PRSS21, PRSS50, PRSS57, PRSS8, PRTG, PRXL2A, PSD, PSEN2, PSMG4, PTCHD1,
PTCHD4, PTGER1, PTGER3, PTGIS, PTGS1, PTH, PTN, PTPRD, PTPRN, PTPRO, PTPRR, PTPRZ1, PVALEF, PYCARD, QRFPR, QSOX2, R3HCC1, R3HDML, RAB19, RAB20, RAB33A, RAB37, RAB39A, RAB3C, RAB6D,
RAB9B, RADX, RAMP1, RAMP2, RAMP3, RAPGEF5, RARRES2, RASEF, RASGEF1B, RASGEF1C, RASGRF2, RASGRP4, RASL10A, RAVER2, RBM11, RBM20, RBM46, RBP5, RBP7, RBPMS2, RDH13, REEP1, REEP4, REEP5, REEP6,
RELN, REM1, REM2, REST, RET, RETN, RETREG1, REXO6P, RFX6, RGL3, RGS11, RGS6, RGS7, RGS7BP, RHBDL3, RHCG, RHOV, RHPN2, RIMKLA, RIPOR2, RIPPLY3, RIT2, RLN1, RLN3, RNF125,
RNF126P1, RNF157, RNF175, RNF180, RNF212, RNF222, ROCK1P1, ROPN1B, RP1-177G6.2, RPL31P11, RPRM, RSPH4A, RSPO4, RTKN, RTL4, RTN2, RTN4R, RUNDC3A, RUNDC3B, RWDD3, RXFP1, RYR1, RYR2, S100A9, SAA3P,
SAA4, SACK1B, SALL2, SALL4, SAMD11, SAMD7, SATB1, SAXO1, SBSPON, SC5D, SCG3, SCGB1C1, SCGB3A1, SCGB3A2, SCIN, SCN5A, SCN8A, SCNN1B, SCNN1G, SCUBE2, SDK2, SDR16C5, SDR42E1, SEC14L4, SECTM1,
SEL1L3, SELE, SELENOV, SEMA3E, SEMA4A, SEMA6C, SEMA6D, SEMG1, SEPTIN3, SEPTIN4, SERPINA12, SERPINA7, SERPINB12, SERPING1, SERPINI1, SERTM1, SEZ6L2, SFRP2, SFRP4, SGK1, SGPP2, SH2D3A, SH3GL2, SHANK3, SHC2,
SHD, SHISA6, SHISA8, SHISA9, SHISAL2A, SHOX, SHQ1, SIGLEC17P, SILC1, SIX2, SLAIN1, SLC10A1, SLC11A1, SLC15A1, SLC15A3, SLC16A10, SLC16A11, SLC16A12, SLC16A6, SLC16A8, SLC16A9, SLC17A8, SLC18A3, SLC19A3, SLC1A1,
SLC1A3, SLC22A15, SLC22A17, SLC22A3, SLC22A31, SLC24A2, SLC24A3, SLC25A18, SLC26A3, SLC26A4, SLC26A8, SLC26A9, SLC27A6, SLC29A2, SLC2A14, SLC30A10, SLC30A3, SLC34A1, SLC34A2, SLC35F3, SLC37A3, SLC38A3, SLC40A1, SLC44A3, SLC4A10,
SLC4A11, SLC4A5, SLC52A1, SLC5A1, SLC5A5, SLC5A7, SLC5A8, SLC6A3, SLC6A7, SLC7A4, SLC9A4, SLCO2A1, SLCO4A1, SLCO4C1, SLCO5A1, SLFN13, SLFN14, SLITRK1, SLITRK2, SLN, SMIM10L2B, SMIM43, SMO, SMPDL3B, SMTNL1,
SNAI1, SNAI3, SNAP91, SNCA, SNTB1, SNTG1, SNTG2, SNX10, SNX12, SNX16, SNX22, SNX31, SORBS2, SORBS3, SORCS1, SOSTDC1, SOWAHA, SOWAHB, SOWAHD, SOX3, SP5, SP7, SP8, SP9, SPARCL1,
SPHKAP, SPIB, SPINK2, SPINT1, SPMIP7, SPO11, SPOCK3, SPON1, SPTBN4, SPX, SPZ1, SQOR, SRD5A2, SRMS, SRSF12, SRY, SSC4D, SSTR2, SSTR5, ST18, ST6GAL2, ST6GALNAC1, ST6GALNAC2, ST8SIA3, ST8SIA4,
STAC2, STARD13, STEAP4, STK17A, STK17B, STMND1, STOML3, STON2, STOX2, STRC, STRIP2, STXBP2, STXBP5L, SULF1, SULT2A1, SULT4A1, SUSD4, SV2B, SV2C, SVEP1, SYBU, SYCE3, SYCN, SYCP1, SYDE2,
SYNE2, SYNGR3, SYNPR, SYT10, SYT3, SYT4, TAAR1, TAAR3P, TAC1, TAC3, TACR3, TAFA3, TAL1, TAMALIN, TAS2R1, TAS2R7, TAT, TBC1D3, TBC1D3F, TBC1D8, TBL1Y, TBX10, TBX18, TBX4, TBXT,
TC2N, TCEAL6, TCERG1L, TCF15, TCF7, TCP10L, TDRD5, TEF, TEKT2, TEKTL1, TESK2, TET1, TFAP2C, TFCP2L1, TFF3, TGFA, TGM3, THBS2, THEMIS, THRA, TIFAB, TINCR, TLCD3B, TLCD4-RWDD3, TLE1,
TLE6, TLK1, TLL1, TLR10, TLR2, TLR3, TLX2, TMC5, TMC6, TMC8, TMCC3, TMED9, TMEFF2, TMEM102, TMEM106B, TMEM119, TMEM121B, TMEM130, TMEM132C, TMEM145, TMEM150C, TMEM151A, TMEM163, TMEM169, TMEM171,
TMEM191A, TMEM196, TMEM202, TMEM215, TMEM229A, TMEM233, TMEM235, TMEM253, TMEM255A, TMEM273, TMEM277P, TMEM45B, TMEM61, TMEM74, TMIE, TMOD2, TMPRSS6, TMSB4Y, TNFAIP2, TNFRSF11B, TNFRSF13C, TNFRSF17, TNFRSF18, TNFRSF1B, TNFRSF8,
TNFRSF9, TNIK, TNK1, TNN, TOM1L1, TOX3, TP53BP1, TPD52L3, TPM3, TPPP3, TPTEP1, TRABD2A, TRARG1, TREML4, TRIM36, TRIM54, TRIM63, TRIM7, TRPA1, TRPC5, TRPC6, TRPM2, TRPM3, TRPM8, TSGA13,
TSPAN11, TSPAN15, TTBK1, TTC28, TTC39A, TTC7B, TTLL10, TTLL2, TTLL9, TTR, TTTY10, TTTY14, TTTY18, TUBA4A, TUBA4B, TUBA8, TUBB2B, TUBB4A, TVP23A, TXK, TYMP, UBAC1, UBC, UCMA, UCP1,
UGT1A1, UGT1A3, UGT1A5, UGT1A6, UGT8, UNC13A, UNC45B, UNC5A, UNC5C, UNC5CL, UNC5D, UNC93A, UPK1B, URAD, USP2, USP49, UTS2R, UXS1, VASH2, VENTX, VILL, VIPR2, VLDLR, VMO1, VSIG2,
VSTM2A, VSTM2B, VWA3B, VWCE, VWDE, WDR64, WEE2, WFDC1, WFDC10A, WFDC12, WFDC6, WFDC9, WIPI1, WNK2, WNT11, WNT7B, WSCD1, WSCD2, XAGE3, XDH, XKR4, XPNPEP2, YBX2, YBX3P1, YPEL1,
ZBP1, ZBTB18, ZBTB32, ZBTB7C, ZDBF2, ZDHHC11, ZEB2, ZEB2-AS1, ZFHX2, ZIC3, ZMAT4, ZMYND15, ZNF19, ZNF232, ZNF324B, ZNF518B, ZNF536, ZNF595, ZNF662, ZNF718, ZNF804B, ZRANB2-AS1, ZSWIM5, ZYG11A

Gene set: H3K27me3 astrocyte hg19
